# Jejunal atresia

Organism: Homo sapiens
Source: Enrichr library Rare Diseases AutoRIF Gene Lists
Set type: genes associated with a disease
Resource: https://amp.pharm.mssm.edu/geneshot/

Genes (204):
LCT, MUC6, UBC, CFTR, ACE2, NPY, POR, SHH, FGF10, CPLX3, CASP6, ADM, ITGB3, MTHFR, CHIA, BCR, KIN, GSR, UCHL1, NUCLEOLIN, ELF3, ADD1, COIL, PCNA, CD68,
GFAP, SPINT2, GPI, ADAM21, TIMP1, POLK, CRP, CD4, CD34, AFP, ACD, SPINK5, VIP, FGF19, EPCAM, PAM, AGT, KCNJ11, SCT, HIC2, MMP12, HNF1B, IVD, ACTA2, GIP,
JAG1, GAN, CIT, GDNF, BIRC2, ALPI, TTC7A, NOS3, PIP, GNB3, CASP7, BMP2, CDKN1B, MMP26, KIT, BCL2, CSK, SLC8A3, NODAL, F5, MAL, GALE, MGA, NPS, MYCN,
MKI67, ARID3B, TLR4, SRSF5, POLR1D, RHOA, TNC, CPM, ERAS, FGB, AIDA, ITCH, SMOC1, CXCR2, GAL, POLR1C, CD19, SPINK1, ADRB2, PLAGL1, MAPK1, FOXC1, IFNG, TEC, AGTR1,
SELE, RET, CDX2, FOXC2, KY, ITGA2, F2, CHAT, DOLK, HP, OSCAR, MUC5AC, REN, RFX6, PALM, SLC39A9, RELA, BAX, SKIC3, MSC, CALB2, TEF, SLC10A1, TFF3, AGA,
SERPINE1, TCOF1, SPRY2, CTNNB1, SYNJ2BP, FOXL1, ITGA6, PITX2, C2, IGFBP3, DCAF5, EXD2, WT1, ACTN1, SMS, FOXF1, MMP3, CYP7A1, UST, ERH, FCGBP, STRA6, POLE, CYP11A1, MMP7,
TCF7L2, MYC, CEACAM5, HPN, FES, COL5A1, TAT, NPPA, POMC, NAGA, OMD, BAD, MTHFSD, LGR5, TNF, PRL, PAX3, RHO, MUC2, GCK, EFS, PAX6, LTA, ICAM1, SCNN1A,
CENPF, CGA, MARS1, SEMA7A, STAT1, CCDC177, ACR, COX16, SACS, INTU, NEUROD1, CD163, SIT1, PDX1, TLR9, SIN3A, AVIL, ABCC8, PGP, F7, FGFR2, ACE, ITGB4, MIA, CASP3,
EMB, LARS1, ABO, CTC1
